Organism: Danio rerio
Source: FishEnrichr library GO Biological Process GeneRIF
Set type: genes linked to the term through PubMed papers that mention both

Genes (9):
tfa, atp6v1aa, slc11a2, edn1, oca2, ednraa, hamp, tfr2, 192346

Gene list: regulation of proton transport (GO:0010155)
